Organism: Homo sapiens
Source: miEAA, NPInter mature

microRNAs (40):
hsa-miR-125b-5p hsa-miR-126-3p hsa-miR-138-2-3p hsa-miR-181a-2-3p hsa-miR-186-3p hsa-miR-194-5p hsa-miR-200c-3p hsa-miR-218-1-3p hsa-miR-218-2-3p hsa-miR-25-3p hsa-miR-299-3p hsa-miR-29b-1-5p hsa-miR-29b-2-5p hsa-miR-3121-3p hsa-miR-3163 hsa-miR-3179 hsa-miR-32-3p hsa-miR-3202 hsa-miR-331-3p hsa-miR-338-3p hsa-miR-363-3p hsa-miR-367-3p hsa-miR-369-3p hsa-miR-374a-3p hsa-miR-374b-3p
hsa-miR-4282 hsa-miR-493-3p hsa-miR-548c-3p hsa-miR-548l hsa-miR-548n hsa-miR-548w hsa-miR-550a-3p hsa-miR-577 hsa-miR-627-5p hsa-miR-629-3p hsa-miR-659-3p hsa-miR-802 hsa-miR-92a-1-5p hsa-miR-92b-3p hsa-miR-944

microRNA set: ZDHHC5
